# TFCP2L1 (transcription factor CP2 like 1)

Organism: Homo sapiens
Source: ChEA3 tissue library, lymphatic
Content: genes co-expressed with the factor in samples of this tissue

Co-expressed genes (300):
CYCSP53, OR51H2P, CTC-447K7.1, DUSP5P2, MAGEA11, FAM110C, PHACTR3, SCGB1D2, PKP2, MMP7, RP11-344N17.11, RP11-740N7.3, ITGB8, IGKV2D-28, XAGE2, MAGEC1, MAGEB4, SLC25A3P1, LYPLA2P3, MMP20, C6orf15, NDP, FBXO32, IGLV2-14, LL0XNC01-73E8.1,
MRPL35P4, FOLR1, KLK5, RP11-632K20.8, IGLV3-30, RP11-22K10.1, RP11-640N20.5, AF186192.5, CLPSL1, IGLJ2, SPAG11B, RP11-350D17.3, EHF, NCSTNP1, MAN1A2P1, ZBTB7C, AC005033.6, IGLV7-43, AMY1C, CCNG2P1, CDH6, CCDC6, TRPS1, RP11-351I24.3, OR10A6,
MTATP6P7, MTCYBP15, IGKV1-17, RBM22P7, MTCO2P12, AC004004.2, RP11-529A4.10, SCGB1D1, WT1, SCNN1A, SGPL1, AC018717.2, ATP6V1B1, KLK6, OR52B1P, ST6GALNAC5, CLDN16, OR1N1, AC117490.2, CFTRP1, POLR3GP1, RP11-489M13.3, RP11-322A17.3, FBXO21, RP11-185H22.1,
AP000949.1, RP11-72M10.5, IGLV3-17, VN1R21P, CP, IGHV2-5, ASS1P11, RP11-545A16.3, RP11-428P16.3, CDH16, IGHV3-74, RP11-8P13.1, IGHV3-23, PCDH19, RP11-136G2.1, IGLJ7, CXCL11, SNRPGP20, RP11-159H20.3, RP13-644M16.5, RP11-401G5.1, IGKV3D-15, RP11-927P21.12, GLOD5, OR5AW1P,
AC018892.8, USP9X, OR13Z2P, RP11-175B9.3, RP11-803B1.2, CTC-461H2.3, LGR4, ELOCP21, AOC1, PRKX, PCDHA12, TFAP2C, NDUFB4P11, MAGEB3, RP4-808O4.2, GM2AP2, RP11-167P23.2, KLK7, RP11-18O11.2, RP11-507K12.1, PPP1R14C, AC226119.4, GRAMD2A, AF277315.19, CYP4A43P,
TXNL1P1, OR4A40P, IGKV1-5, CTD-2350C19.5, WNK1, CTD-2542C24.9, FKBP5, CLIC5, SLC7A8, PPARGC1B, LSM1P1, ADORA3, CTD-2114J12.1, MUC1, RP11-98H4.1, CTC-280C13.1, FAT1P1, DEFB106A, RP4-700A9.1, IGKV2-40, OTOP1, RP11-358N4.6, ESR1, OR13C7, OR5BE1P,
LA16C-60G3.6, IGLV2-34, RP11-550I15.1, IGHV4-61, RNASE9, BBOX1, COX6CP13, MEF2AP1, PRAMEF27, FGD4, RPL23AP62, AMY1A, KRT125P, RP11-550A18.1, FMN1, AC006427.2, RP11-475D10.5, LPCAT2, KIF4B, MSR1, CTD-2266L18.1, EYA2, RP11-431K24.2, CXCL9, RP11-188P8.3,
RP11-690D19.4, RP11-207F8.1, PRUNE2, ST6GALNAC2, RARRES1, CTD-2272G21.3, DLG5, NANOGNBP1, GNPTAB, RP1-154J13.3, MS4A6A, PRR15, RP11-357J22.1, SUSD2, MTND6P16, RP11-85L21.5, AMY1B, AC068135.1, S100A1, MAGEA4, AC018696.4, CH17-333M13.2, CCN4, AKAP3, RRM2P4,
CLEC5A, CTD-2127O16.2, RNF150, RP11-97F8.1, FGF18, C3AR1, RP11-65B7.2, CTD-2287O16.1, BHLHE41, RP5-926E3.1, SPON1, NPAS3, MSLN, ZNF663P, RP1-300I2.3, TMEM97P2, HSD11B2, CLIC6, NPFFR1, SLC5A1, LRRC4, MRPL51P2, KLK13, RP11-342L8.2, FTH1P3,
ZNF840P, RP11-428P16.2, EMX2, RP11-89A16.1, CATSPERT, MTCO1P12, RP11-215I16.1, MTND6P14, AC005609.2, KATNBL1P1, RP1-232L22__B.1, IGLV1-40, FCHO2, RP11-386M24.1, TLR8, ERP27, RP11-386B1.1, SNX27, MTND4LP21, AC103563.3, RP11-393K12.4, CXCL10, IGKV1-33, HSPE1P5, CTD-2343P13.1,
SCGB2A1, KCTD19, ZNF429, HACD2, IGKV2D-30, ABHD17C, OR7H2P, KCNB1, RP5-884M20.4, RP1-154J13.2, CHMP4C, CTB-95B16.1, RP11-65E10.1, RP3-382I10.2, WDR49, ZNF334, REPS2, NHS, RP11-187E13.3, TXNDC16, RRAGD, GALNT3, CSF2RA, GUCY2GP, RP11-223J6.1,
FABP5P15, RP4-710L4.2, NR2C2, OR7E23P, OR4K6P, SCGB1D4, PCMTD1P3, C19orf44, RP11-156G14.6, CTD-2324A24.2, IGHV4-28, SSR1, PROM1, B9D1, PRIMA1, HES7, CTD-2339M3.1, OR7D1P, RARB, KRTAP9-7, ARHGAP35, NOP56, CDC5L, MS4A4A, KLK8
